Set: Signaling by FGFR2 IIIa TM
Species: Homo sapiens
Database: Harmonizome dataset Reactome Pathways 2024
Link: https://reactome.org/PathwayBrowser/#/R-HSA-8851708
Set type: pathway
Association: protein-pathway associations from curated pathways
Measurement: association by literature curation

Genes (19):
- FGF1 (fibroblast growth factor 1)
- FGF2 (fibroblast growth factor 2)
- FGFR2 (fibroblast growth factor receptor 2)
- GTF2F1 (general transcription factor IIF subunit 1)
- GTF2F2 (general transcription factor IIF subunit 2)
- NCBP1 (nuclear cap binding protein subunit 1)
- NCBP2 (nuclear cap binding protein subunit 2)
- POLR2A (RNA polymerase II subunit A)
- POLR2B (RNA polymerase II subunit B)
- POLR2C (RNA polymerase II subunit C)
- POLR2D (RNA polymerase II subunit D)
- POLR2E (RNA polymerase II, I and III subunit E)
- POLR2F (RNA polymerase II, I and III subunit F)
- POLR2G (RNA polymerase II subunit G)
- POLR2H (RNA polymerase II, I and III subunit H)
- POLR2I (RNA polymerase II subunit I)
- POLR2J (RNA polymerase II subunit J)
- POLR2K (RNA polymerase II, I and III subunit K)
- POLR2L (RNA polymerase II, I and III subunit L)
